# neuron projection organization

Organism: Caenorhabditis elegans
Source: Gene Ontology annotations
Aspect: biological process
Evidence codes: IGI genetic interaction; IMP mutant phenotype

A process that is carried out at the cellular level which results in the assembly, arrangement of constituent parts, or disassembly of a prolongation or process extending from a neuron, e.g. an axon, or a dendrite.

Genes annotated directly (3):
- mec-3 (Mechanosensory protein 3): involved in, IMP (occurs in PVD) PMID:14568548; IMP (occurs in PVD) PMID:29031632
- egl-44 (TEA domain-containing protein;Transcription enhancer factor-like protein egl-44): involved in, IMP (occurs in PVD) PMID:29031632
- egl-46 (Transcription factor egl-46): involved in, IGI with mec-3 (occurs in PVD) PMID:29031632

Further genes annotated to more specific terms (1):
- Y57G11C.22 (PRKCA-binding protein)

Identifier: GO:0106027
Parent terms: is a plasma membrane bounded cell projection organization
Child terms with annotated genes: dendritic spine organization (1)
